# SUMO transferase activity (GO:0019789)

Organism: Homo sapiens
Source: miEAA, GO Annotations indirect mature

microRNAs (551):
hsa-miR-5000-3p, hsa-miR-4647, hsa-miR-6747-5p, hsa-miR-4700-3p, hsa-miR-4711-3p, hsa-miR-30c-5p, hsa-let-7g-3p, hsa-miR-193b-3p, hsa-miR-3662, hsa-miR-6890-5p, hsa-miR-6737-3p, hsa-miR-6793-3p, hsa-miR-4638-5p, hsa-miR-6888-5p, hsa-miR-8067, hsa-miR-3136-5p, hsa-miR-106a-5p, hsa-miR-5008-3p, hsa-miR-1304-3p, hsa-miR-550a-3p, hsa-miR-5007-5p, hsa-miR-708-5p, hsa-miR-1252-5p, hsa-miR-939-3p, hsa-miR-4467,
hsa-miR-4644, hsa-miR-6795-3p, hsa-miR-342-5p, hsa-miR-6833-3p, hsa-miR-6799-5p, hsa-miR-6126, hsa-miR-4524a-5p, hsa-miR-3184-5p, hsa-miR-661, hsa-miR-603, hsa-miR-371a-5p, hsa-miR-5580-3p, hsa-miR-4470, hsa-miR-675-5p, hsa-miR-185-5p, hsa-miR-3159, hsa-miR-1297, hsa-miR-4797-5p, hsa-miR-5589-3p, hsa-miR-1303, hsa-miR-145-5p, hsa-miR-7114-5p, hsa-miR-29c-3p, hsa-miR-296-3p, hsa-let-7e-5p,
hsa-miR-6089, hsa-miR-1-3p, hsa-miR-4707-3p, hsa-miR-183-5p, hsa-miR-541-3p, hsa-miR-7703, hsa-miR-330-3p, hsa-miR-3124-3p, hsa-miR-4266, hsa-miR-6739-5p, hsa-miR-98-3p, hsa-miR-3145-5p, hsa-miR-7-2-3p, hsa-miR-6742-3p, hsa-miR-495-3p, hsa-miR-6878-3p, hsa-miR-4537, hsa-miR-3617-5p, hsa-miR-181a-5p, hsa-miR-608, hsa-miR-4270, hsa-miR-181d-5p, hsa-miR-410-3p, hsa-miR-575, hsa-miR-424-5p,
hsa-miR-1277-5p, hsa-miR-8055, hsa-miR-216b-5p, hsa-miR-651-3p, hsa-miR-195-5p, hsa-miR-302e, hsa-miR-513c-3p, hsa-miR-1185-2-3p, hsa-miR-129-5p, hsa-miR-6843-3p, hsa-miR-29b-3p, hsa-miR-18a-5p, hsa-miR-520a-3p, hsa-miR-186-3p, hsa-miR-3658, hsa-miR-4740-3p, hsa-miR-432-5p, hsa-miR-6783-5p, hsa-miR-4741, hsa-miR-508-5p, hsa-miR-1185-1-3p, hsa-miR-4683, hsa-miR-3606-3p, hsa-miR-6892-3p, hsa-miR-199a-5p,
hsa-miR-766-3p, hsa-miR-361-3p, hsa-miR-4514, hsa-let-7a-3p, hsa-miR-498-5p, hsa-miR-6879-3p, hsa-miR-1270, hsa-miR-6819-5p, hsa-miR-4635, hsa-miR-328-3p, hsa-miR-185-3p, hsa-miR-7-1-3p, hsa-miR-5682, hsa-miR-5683, hsa-miR-764, hsa-miR-4694-3p, hsa-let-7b-3p, hsa-miR-767-5p, hsa-miR-6883-5p, hsa-miR-4498, hsa-miR-6502-3p, hsa-miR-548ah-5p, hsa-miR-3125, hsa-miR-532-3p, hsa-miR-5001-5p,
hsa-miR-214-3p, hsa-miR-186-5p, hsa-miR-4768-5p, hsa-miR-512-3p, hsa-miR-4773, hsa-miR-3117-5p, hsa-miR-656-3p, hsa-miR-4777-5p, hsa-miR-4666a-5p, hsa-miR-6783-3p, hsa-miR-4729, hsa-miR-5696, hsa-miR-3074-5p, hsa-miR-943, hsa-miR-7157-3p, hsa-miR-6720-5p, hsa-miR-3916, hsa-miR-20b-5p, hsa-miR-125b-5p, hsa-miR-5688, hsa-miR-6729-5p, hsa-miR-3171, hsa-miR-6873-3p, hsa-miR-300, hsa-miR-6512-3p,
hsa-miR-7850-5p, hsa-miR-3944-5p, hsa-miR-1229-3p, hsa-miR-3929, hsa-miR-5680, hsa-miR-127-5p, hsa-miR-7151-3p, hsa-miR-200c-3p, hsa-miR-302a-3p, hsa-miR-4662b, hsa-miR-25-3p, hsa-miR-4767, hsa-miR-20a-5p, hsa-miR-6134, hsa-miR-6779-5p, hsa-miR-29a-3p, hsa-miR-4656, hsa-miR-4789-5p, hsa-miR-508-3p, hsa-miR-6505-5p, hsa-miR-3926, hsa-miR-188-5p, hsa-miR-3680-3p, hsa-miR-24-3p, hsa-miR-7843-3p,
hsa-miR-3149, hsa-miR-4504, hsa-miR-3692-3p, hsa-miR-3609, hsa-miR-6791-3p, hsa-miR-23a-5p, hsa-miR-92a-3p, hsa-miR-4650-5p, hsa-miR-5011-5p, hsa-miR-4279, hsa-miR-6758-5p, hsa-miR-450b-5p, hsa-miR-125a-3p, hsa-miR-6815-3p, hsa-miR-381-3p, hsa-miR-1910-5p, hsa-miR-19a-3p, hsa-miR-7107-5p, hsa-miR-335-5p, hsa-miR-1225-3p, hsa-miR-6715b-5p, hsa-miR-520b-3p, hsa-miR-518f-5p, hsa-miR-5003-5p, hsa-miR-499a-5p,
hsa-miR-6516-5p, hsa-miR-523-5p, hsa-miR-556-5p, hsa-miR-192-3p, hsa-miR-889-3p, hsa-miR-3606-5p, hsa-miR-340-5p, hsa-miR-423-3p, hsa-miR-620, hsa-miR-4501, hsa-miR-4307, hsa-miR-363-3p, hsa-miR-520g-3p, hsa-miR-4433b-3p, hsa-miR-423-5p, hsa-miR-6773-3p, hsa-miR-95-5p, hsa-miR-106b-5p, hsa-miR-7108-3p, hsa-miR-496, hsa-miR-202-3p, hsa-miR-6808-3p, hsa-let-7f-1-3p, hsa-miR-5702, hsa-miR-6794-3p,
hsa-miR-302c-3p, hsa-miR-324-5p, hsa-miR-4755-3p, hsa-miR-21-5p, hsa-miR-519a-5p, hsa-miR-4712-3p, hsa-miR-378a-3p, hsa-miR-4728-5p, hsa-miR-3919, hsa-miR-378g, hsa-miR-5193, hsa-miR-615-3p, hsa-miR-3190-5p, hsa-miR-4524b-5p, hsa-miR-1255a, hsa-miR-378a-5p, hsa-miR-15a-5p, hsa-miR-2113, hsa-miR-150-5p, hsa-miR-520c-5p, hsa-miR-6777-5p, hsa-miR-744-5p, hsa-miR-539-5p, hsa-miR-1976, hsa-miR-3925-5p,
hsa-miR-507, hsa-miR-604, hsa-miR-6852-5p, hsa-miR-6775-5p, hsa-miR-6820-5p, hsa-miR-372-5p, hsa-miR-4717-5p, hsa-miR-520c-3p, hsa-miR-6780a-5p, hsa-miR-6832-3p, hsa-miR-374a-5p, hsa-miR-505-5p, hsa-miR-8072, hsa-miR-5090, hsa-miR-3614-3p, hsa-miR-3138, hsa-miR-18b-5p, hsa-miR-586, hsa-miR-520e-3p, hsa-miR-6865-3p, hsa-miR-5699-5p, hsa-miR-6733-5p, hsa-miR-17-5p, hsa-miR-1322, hsa-miR-133b,
hsa-miR-6785-5p, hsa-miR-6500-3p, hsa-miR-6758-3p, hsa-miR-3960, hsa-miR-519b-5p, hsa-miR-6866-5p, hsa-miR-1255b-5p, hsa-miR-22-3p, hsa-miR-557, hsa-miR-26a-5p, hsa-miR-4262, hsa-miR-4481, hsa-let-7a-2-3p, hsa-miR-6816-3p, hsa-miR-551b-5p, hsa-miR-4720-3p, hsa-miR-4733-3p, hsa-miR-195-3p, hsa-miR-1307-3p, hsa-miR-642a-3p, hsa-miR-6778-5p, hsa-let-7f-2-3p, hsa-miR-4800-5p, hsa-miR-129-2-3p, hsa-miR-500b-3p,
hsa-miR-181b-5p, hsa-miR-758-3p, hsa-miR-7113-5p, hsa-miR-421, hsa-miR-6838-5p, hsa-miR-4306, hsa-miR-1260b, hsa-miR-4699-3p, hsa-miR-4433a-3p, hsa-miR-15b-5p, hsa-miR-371b-5p, hsa-miR-1203, hsa-miR-7110-3p, hsa-miR-552-5p, hsa-miR-3614-5p, hsa-miR-548s, hsa-miR-3140-3p, hsa-miR-3620-3p, hsa-miR-6859-5p, hsa-miR-4465, hsa-miR-6849-3p, hsa-miR-6829-5p, hsa-miR-4655-5p, hsa-miR-6507-3p, hsa-miR-215-3p,
hsa-miR-3664-5p, hsa-miR-4272, hsa-miR-6889-3p, hsa-miR-302d-3p, hsa-miR-483-3p, hsa-miR-149-3p, hsa-miR-4450, hsa-miR-335-3p, hsa-miR-605-5p, hsa-miR-1233-5p, hsa-miR-944, hsa-miR-205-3p, hsa-miR-628-3p, hsa-miR-3153, hsa-miR-590-5p, hsa-miR-7106-5p, hsa-miR-762, hsa-miR-1278, hsa-miR-7702, hsa-miR-504-5p, hsa-miR-425-5p, hsa-miR-6504-3p, hsa-miR-605-3p, hsa-miR-652-3p, hsa-miR-135b-5p,
hsa-miR-367-3p, hsa-miR-1305, hsa-miR-4664-5p, hsa-miR-4762-5p, hsa-miR-4639-3p, hsa-miR-552-3p, hsa-miR-4486, hsa-miR-4649-5p, hsa-miR-3140-5p, hsa-miR-4758-3p, hsa-miR-302c-5p, hsa-miR-493-3p, hsa-miR-520h, hsa-miR-505-3p, hsa-miR-4259, hsa-miR-6829-3p, hsa-miR-375-3p, hsa-miR-877-5p, hsa-miR-30a-5p, hsa-miR-6857-5p, hsa-miR-5192, hsa-miR-1233-3p, hsa-miR-16-5p, hsa-miR-208b-3p, hsa-miR-4439,
hsa-miR-30b-3p, hsa-miR-526a-5p, hsa-miR-590-3p, hsa-miR-561-3p, hsa-miR-518e-5p, hsa-miR-526b-5p, hsa-miR-2052, hsa-miR-877-3p, hsa-miR-641, hsa-miR-222-3p, hsa-miR-4311, hsa-miR-93-3p, hsa-miR-484, hsa-miR-4441, hsa-miR-4776-3p, hsa-miR-26b-5p, hsa-miR-143-5p, hsa-miR-519c-5p, hsa-miR-633, hsa-miR-519d-3p, hsa-miR-513a-3p, hsa-miR-3973, hsa-miR-1281, hsa-miR-654-5p, hsa-miR-32-5p,
hsa-miR-3689a-3p, hsa-miR-4493, hsa-miR-4675, hsa-miR-1273h-5p, hsa-miR-4485-5p, hsa-miR-23b-5p, hsa-miR-6074, hsa-miR-6735-3p, hsa-miR-4745-5p, hsa-miR-224-3p, hsa-miR-4742-5p, hsa-miR-1224-3p, hsa-miR-4722-3p, hsa-miR-491-5p, hsa-miR-6856-3p, hsa-miR-200c-5p, hsa-miR-218-5p, hsa-miR-3689b-3p, hsa-miR-4692, hsa-miR-6817-3p, hsa-miR-149-5p, hsa-miR-6887-3p, hsa-miR-520d-3p, hsa-miR-6828-5p, hsa-miR-1200,
hsa-miR-135a-5p, hsa-miR-4715-5p, hsa-miR-373-3p, hsa-miR-6871-3p, hsa-miR-7161-5p, hsa-miR-6778-3p, hsa-miR-6737-5p, hsa-miR-143-3p, hsa-miR-1972, hsa-miR-5787, hsa-miR-520g-5p, hsa-miR-548at-5p, hsa-miR-6079, hsa-miR-4632-3p, hsa-miR-671-5p, hsa-miR-1587, hsa-miR-522-3p, hsa-miR-208a-3p, hsa-miR-329-3p, hsa-miR-372-3p, hsa-miR-4667-3p, hsa-miR-6848-3p, hsa-miR-2116-3p, hsa-miR-133a-3p, hsa-miR-6754-5p,
hsa-miR-610, hsa-miR-1228-5p, hsa-miR-455-3p, hsa-miR-27a-3p, hsa-miR-6787-5p, hsa-miR-339-5p, hsa-miR-664b-3p, hsa-miR-124-3p, hsa-miR-4786-5p, hsa-miR-6747-3p, hsa-miR-8087, hsa-miR-6870-3p, hsa-miR-7152-5p, hsa-miR-4666a-3p, hsa-miR-503-5p, hsa-miR-518d-5p, hsa-miR-362-3p, hsa-miR-3620-5p, hsa-miR-181c-5p, hsa-miR-140-5p, hsa-miR-376c-3p, hsa-miR-526b-3p, hsa-miR-1324, hsa-miR-4282, hsa-miR-1234-3p,
hsa-let-7a-5p, hsa-miR-6856-5p, hsa-miR-221-3p, hsa-miR-4426, hsa-miR-4686, hsa-miR-302b-3p, hsa-miR-4793-3p, hsa-miR-10a-5p, hsa-miR-8485, hsa-miR-9-5p, hsa-miR-136-5p, hsa-miR-663a, hsa-miR-3188, hsa-miR-4676-5p, hsa-miR-30e-5p, hsa-miR-587, hsa-miR-4789-3p, hsa-miR-6753-5p, hsa-miR-571, hsa-miR-6770-3p, hsa-miR-93-5p, hsa-miR-101-3p, hsa-miR-190a-3p, hsa-miR-6812-5p, hsa-miR-206,
hsa-miR-1296-3p, hsa-miR-616-5p, hsa-miR-4505, hsa-miR-106b-3p, hsa-miR-942-5p, hsa-miR-500a-3p, hsa-miR-6727-3p, hsa-miR-4492, hsa-miR-548u, hsa-miR-3941, hsa-miR-6826-3p, hsa-miR-6789-3p, hsa-miR-542-3p, hsa-miR-4269, hsa-miR-6499-3p, hsa-miR-1343-3p, hsa-miR-4697-3p, hsa-miR-3689c, hsa-miR-6507-5p, hsa-miR-6864-5p, hsa-miR-4436a, hsa-miR-4448, hsa-miR-125a-5p, hsa-miR-373-5p, hsa-miR-579-3p,
hsa-miR-6508-5p, hsa-let-7g-5p, hsa-miR-1470, hsa-miR-642b-3p, hsa-miR-646, hsa-miR-129-1-3p, hsa-miR-5010-3p, hsa-miR-223-3p, hsa-miR-325, hsa-miR-1908-5p, hsa-miR-4713-5p, hsa-miR-4651, hsa-miR-660-3p, hsa-miR-497-3p, hsa-miR-522-5p, hsa-miR-935, hsa-miR-1183, hsa-miR-6780a-3p, hsa-miR-19b-3p, hsa-miR-514b-5p, hsa-miR-548m, hsa-let-7b-5p, hsa-miR-92b-3p, hsa-miR-513c-5p, hsa-miR-4531,
hsa-miR-497-5p
